# heparan sulfate 2-sulfotransferase activity

Organism: Homo sapiens
Source: Gene Ontology annotations
Aspect: molecular function
Evidence codes: IBA biological aspect of ancestor; IEA electronic annotation; ISS sequence or structural similarity

Catalysis of the reaction: 3'-phosphoadenosine 5'-phosphosulfate + heparan sulfate = adenosine 3',5'-bisphosphate + heparan sulfate 2-O-sulfate; results in 2-O-sulfation of iduronic acid residues in heparan sulfate.

Genes annotated directly (1):
- HS2ST1 (heparan sulfate 2-O-sulfotransferase 1): enables, ISS; IBA; IEA

Identifier: GO:0004394
Synonyms: heparan sulfate 2-O-sulfotransferase activity; heparan-sulfate 2-O-sulphotransferase activity
Parent terms: is a heparan sulfate sulfotransferase activity
